VEGF ligand-receptor interactions
Rattus norvegicus, Reactome, Enrichment Map gene sets

Identifier: R-RNO-194313.1
Note: members projected from human orthologs

Genes (8):
- Flt1 (Fms related receptor tyrosine kinase 1)
- Pgf (placental growth factor)
- Kdr (kinase insert domain receptor)
- Vegfd (vascular endothelial growth factor D)
- Vegfc (vascular endothelial growth factor C)
- Flt4 (Fms related receptor tyrosine kinase 4)
- Vegfa (vascular endothelial growth factor A)
- Vegfb (vascular endothelial growth factor B)
